Organism: Homo sapiens
Source: DisGeNET, all sources
Class: Neoplastic Process

Score 0.3 or more (2):
JAK3, PTPN1

Score below 0.1, mostly text-mined (7):
- THM (thymoma)
- IGHV1-12 (immunoglobulin heavy variable 1-12 (pseudogene))
- DES (desmin)
- IL5 (interleukin 5)
- KIT (KIT proto-oncogene, receptor tyrosine kinase)
- ROS1 (ROS proto-oncogene 1, receptor tyrosine kinase)
- VIM (vimentin)

Disease: Mediastinal Neoplasms
UMLS: C0025063
